Organism: Gallus gallus
Source: Gene Ontology annotations
Aspect: biological process
Evidence codes: IBA biological aspect of ancestor; IEA electronic annotation; ISS sequence or structural similarity

Genes annotated directly (3):
- HSPB1 (heat shock protein family B (small) member 1): involved in, ISS PMID:15135047
- TMBIM6 (transmembrane BAX inhibitor motif containing 6): involved in, IBA
- TPT1 (tumor protein, translationally-controlled 1): involved in, IBA

Genes annotated directly: involved in, IEA (5):
- BCL2 (BCL2 apoptosis regulator)
- QARS (glutaminyl-tRNA synthetase)
- MAZ (MYC associated zinc finger protein)
- PPEF2 (protein phosphatase with EF-hand domain 2)
- GATA4 (GATA binding protein 4)

Further genes annotated to more specific terms (86):
- A0A8V0YHD2
- A0A8V0YWF9
- A0A8V1A7Z6
- ACAA2 (acetyl-CoA acyltransferase 2)
- ACKR3 (atypical chemokine receptor 3)
- ATAD5 (ATPase family, AAA domain containing 5)
- ATF4 (activating transcription factor 4)
- ATVR1 (serine/threonine-protein kinase receptor)
- BAG5 (BAG cochaperone 5)
- BAK1 (BCL2 antagonist/killer 1)
- BCL2L1 (BCL2 like 1)
- BIRC6 (baculoviral IAP repeat containing 6)
- BMP4 (bone morphogenetic protein 4)
- BRCA1 (BRCA1 DNA repair associated)
- CD74 (CD74 molecule)
- CFLAR (CASP8 and FADD like apoptosis regulator)
- CKMT1B (creatine kinase, mitochondrial 1B)
- CLU (clusterin)
- CREB3L4 (cAMP responsive element binding protein 3 like 4)
- CTNNB1 (catenin beta 1)
- DDIAS (DNA damage induced apoptosis suppressor)
- DNAJA1 (DnaJ heat shock protein family (Hsp40) member A1)
- FAIM2 (Fas apoptotic inhibitory molecule 2)
- FGB (fibrinogen beta chain)
- FGG (fibrinogen gamma chain)
- FZD1 (frizzled class receptor 1)
- G2E3 (G2/M-phase specific E3 ubiquitin protein ligase)
- GDNF (glial cell derived neurotrophic factor)
- GHITM (growth hormone inducible transmembrane protein)
- GPX1 (glutathione peroxidase 1)
- HERPUD1 (homocysteine inducible ER protein with ubiquitin like domain 1)
- HGF (hepatocyte growth factor)
- HIF1A (hypoxia inducible factor 1 alpha subunit)
- HMOX1 (heme oxygenase 1)
- HTT (huntingtin)
- HYOU1 (hypoxia up-regulated 1)
- IGF1 (insulin like growth factor 1)
- IL10 (interleukin 10)
- ITGA6 (integrin subunit alpha 6)
- ITGAV (integrin subunit alpha V)
- KDM1A (lysine demethylase 1A)
- LGALS3 (galectin 3)
- LOC107049501 (astrocytic phosphoprotein PEA-15-like)
- LOC107050103 (E3 ubiquitin-protein ligase synoviolin-like)
- LOC378902 (death domain-containing tumor necrosis factor receptor superfamily member 23)
- LRRK2 (leucine rich repeat kinase 2)
- MCL1 (MCL1 apoptosis regulator, BCL2 family member)
- MDM2 (MDM2 proto-oncogene)
- MIF (macrophage migration inhibitory factor)
- MMP9 (matrix metallopeptidase 9)
- NFE2L2 (nuclear factor, erythroid 2 like 2)
- NME5 (NME/NM23 family member 5)
- NOC2L (NOC2 like nucleolar associated transcriptional repressor)
- NONO (non-POU domain containing, octamer-binding)
- OPA1 (OPA1, mitochondrial dynamin like GTPase)
- PARK2 (parkin RBR E3 ubiquitin protein ligase)
- PARK7 (Parkinsonism associated deglycase)
- PARL (presenilin associated rhomboid like)
- PINK1 (PTEN induced putative kinase 1)
- PPEF1 (protein phosphatase with EF-hand domain 1)
- PPIF (peptidylprolyl isomerase F)
- PRELID1 (PRELI domain containing 1)
- PSMD10 (proteasome 26S subunit, non-ATPase 10)
- PTPN1 (protein tyrosine phosphatase non-receptor type 1)
- RACK1 (receptor for activated C kinase 1)
- RFFL (ring finger and FYVE like domain containing E3 ubiquitin protein ligase)
- RNF34 (ring finger protein 34)
- SCG2 (secretogranin II)
- SFRP2 (secreted frizzled related protein 2)
- SH3RF1 (SH3 domain containing ring finger 1)
- SIAH2 (siah E3 ubiquitin protein ligase 2)
- SIRT1 (sirtuin 1)
- SLC35F6 (solute carrier family 35 member F6)
- SOD2 (superoxide dismutase 2, mitochondrial)
- SRC (SRC proto-oncogene, non-receptor tyrosine kinase)
- TERT (telomerase reverse transcriptase)
- TMBIM1 (transmembrane BAX inhibitor motif containing 1)
- TMEM14A (transmembrane protein 14A)
- TNFAIP3 (TNF alpha induced protein 3)
- TRIAP1 (TP53 regulated inhibitor of apoptosis 1)
- TRIM32 (tripartite motif containing 32)
- UNC5B (unc-5 netrin receptor B)
- URI1 (URI1 prefoldin like chaperone)
- WFS1 (wolframin ER transmembrane glycoprotein)
- YBX3 (Y-box binding protein 3)
- ZNF385A (zinc finger protein 385A)

GO term: negative regulation of apoptotic signaling pathway
Any process that stops, prevents or reduces the frequency, rate or extent of apoptotic signaling pathway.
Identifier: GO:2001234
Synonyms: negative regulation of apoptotic signalling pathway
Parent terms: is a negative regulation of signal transduction; is a negative regulation of apoptotic process; is a regulation of apoptotic signaling pathway
Regulates: negatively regulates apoptotic signaling pathway
Child terms with annotated genes: negative regulation of release of cytochrome c from mitochondria (13); negative regulation of mitochondrial outer membrane permeabilization involved in apoptotic signaling pathway (5); negative regulation of extrinsic apoptotic signaling pathway (32); negative regulation of intrinsic apoptotic signaling pathway (48)
